seminiferous tubule development
Macaca mulatta, Gene Ontology annotations

The reproductive developmental process whose specific outcome is the progression of the seminiferous tubule over time, from its formation to the mature structure. Seminiferous tubules are ducts located in the testicles, and are the specific location of meiosis, and the subsequent creation of gametes, namely spermatozoa.

Identifier: GO:0072520
Parent terms: is a tube development; is a reproductive structure development; is a animal gross anatomical part developmental process; part of male gonad development
Aspect: biological process
Evidence codes: IEA electronic annotation

Genes annotated directly (2):
- ADGRG1 (adhesion G protein-coupled receptor G1): involved in, IEA
- ING2 (inhibitor of growth family member 2): involved in, IEA
